Regulator (lncRNA or gene): LINC01278 (long independently transcribed non-coding RNA 1278)
Species: Homo sapiens
Database: LncTarD

Positively regulated targets (3):
- SMAD3 (SMAD family member 3): Hepatocellular carcinoma, ceRNA(miR-1258), cell metastasis(+); PMID 32372060
- SMAD2 (SMAD family member 2): Hepatocellular carcinoma, ceRNA(miR-1258), cell metastasis(+); PMID 32372060
- ACTG2 (actin gamma 2, smooth muscle): Aortic dissection, ceRNA(miR-500b-5p), cell proliferation(+);cell migration(+); PMID 33910387
